Organism: Danio rerio
Source: Alliance of Genome Resources curated wild-type expression
Aspect: zebrafish anatomy

Genes expressed here (8):
- apoeb (apolipoprotein Eb): (Pharyngula:Prim-25, RNA in situ); (Pharyngula:Prim-15, RNA in situ)
- egfl6 (EGF like domain multiple 6): (Pharyngula:Prim-15, RNA in situ); (Pharyngula:High-pec, RNA in situ); 2 more
- fgf8a (fibroblast growth factor 8a): (Pharyngula:Prim-15, RNA in situ); (Pharyngula:Prim-25, RNA in situ); 2 more
- gdf6a (growth differentiation factor 6a): (Pharyngula:Prim-25, RNA in situ); (Pharyngula:Prim-15, RNA in situ); 2 more
- il17rd (interleukin 17 receptor D): (Pharyngula:Prim-15, RNA in situ); (Pharyngula:Prim-25, RNA in situ)
- lamb1a (laminin subunit beta 1a): (Pharyngula:Prim-25, RNA in situ); (Pharyngula:Prim-15, RNA in situ)
- sp8a (sp8 transcription factor a): (Pharyngula:Prim-15, RNA in situ); (Pharyngula:Prim-25, RNA in situ)
- vcana (versican a): (Pharyngula:Prim-25, RNA in situ); (Pharyngula:Prim-15, RNA in situ)

Structure: dorsal fin musculature
Musculature that is part of the dorsal fin.  The dorsal fin musculature is composed of one unit per fin ray that are arranged in series on each side of the body. Each unit is composed of one fin ray, three supporting pterygophores, and a set of paired depressor, erector, and inclinator muscles.
Identifier: ZFA:0000648
Parent terms: is a anatomical entity; is a fin musculature; part of dorsal fin
